malate dehydrogenase (decarboxylating) (NAD+) activity
Sus scrofa, Gene Ontology annotations

Catalysis of the reaction: (S)-malate + NAD+ = pyruvate + CO2 + NADH.

Identifier: GO:0004471
Synonyms: malate dehydrogenase (oxaloacetate-decarboxylating) activity
Parent terms: is a malic enzyme activity; is a oxidoreductase activity, acting on the CH-OH group of donors, NAD or NADP as acceptor
Aspect: molecular function
Evidence codes: IEA electronic annotation

Genes annotated directly (1):
- ME2 (malic enzyme 2): enables, IEA
